GO term: amino acid catabolic process
Species: Rattus norvegicus
Database: Gene Ontology annotations
Description: The chemical reactions and pathways resulting in the breakdown of amino acids, organic acids containing one or more amino substituents.
Identifier: GO:0009063
Synonyms: amino acid breakdown; amino acid catabolism; amino acid degradation; cellular amino acid catabolic process
Parent terms: is a amino acid metabolic process; is a catabolic process
Child terms with annotated genes: L-arginine catabolic process (8); L-asparagine catabolic process (1); L-aspartate catabolic process (6); L-glutamate catabolic process (11); L-glutamine catabolic process (10); glycine catabolic process (7); L-histidine catabolic process (4); L-phenylalanine catabolic process (8); L-proline catabolic process (4); L-serine catabolic process (5); L-threonine catabolic process (3); L-tryptophan catabolic process (10); L-tyrosine catabolic process (6); L-ornithine catabolic process (1); branched-chain amino acid catabolic process (25); L-methionine catabolic process (1); GABA catabolic process (2); L-citrulline catabolic process (1); L-cysteine catabolic process (4); trans-4-hydroxy-L-proline catabolic process (2); L-lysine catabolic process (9); D-amino acid catabolic process (2); beta-alanine catabolic process (1); L-alanine catabolic process (4); L-homocysteine catabolic process (3)
Aspect: biological process
Evidence codes: IBA biological aspect of ancestor; IEA electronic annotation; ISO sequence orthology; TAS traceable author statement

Genes annotated directly (7):
- Prodh2 (proline dehydrogenase 2): involved in, IEA
- Il4i1 (interleukin 4 induced 1): involved in, IBA
- Pccb (propionyl-CoA carboxylase subunit beta): involved in, TAS PMID:3464942
- Pcca (propionyl-CoA carboxylase subunit alpha): involved in, TAS PMID:2745462; IEA
- Glud1 (glutamate dehydrogenase 1): involved in, IEA
- Pc (pyruvate carboxylase): involved in, IEA
- 4930438A08Rikl (RIKEN cDNA 4930438A08 gene like): involved in, IBA

Genes annotated directly: involved in, IEA; ISO (5):
Etfa, Etfb, Dhtkd1, Dao, Gcdh

Genes annotated directly: involved in, ISO (4):
Crym Pipox Aadat Aldh7a1

Further genes annotated to more specific terms (98):
AABR07067762.1 Aass Abat Acad8 Acadsb Acat1 Acmsd Adss2 Afmid Agmat Agxt Agxt2 Aldh18a1 Aldh4a1 Aldh5a1 Aldh6a1 Amdhd1 Amt Arg1 Asrgl1 Ass1 Auh Bcat1 Bcat2 Bckdha
Bckdhb Bckdk Blmh Cbs Cdo1 Csad Dbt Ddah1 Ddo Dld Echs1 ENSRNOG00000064101 ENSRNOG00000069283 Fah Gcat Gcsh Gcshl1 Gldc Gls Gls2 Glul Gnmt Got1 Got2 Gpt
Gpt2 Gstz1 Haao Hal Hdc Hgd Hibadh Hibch Hmgcl Hmgcll1 Hoga1 Hpd Hsd17b10 Ido1 Ido2 Ivd Kmo Kyat3 Kynu Mat1a Mccc1 Mccc2 Mtrr Nos1 Nos2
Nos3 Oat Otc Padi3 Pah Pcbd1 Ppat Ppm1k Prodh1 Pycr1 Pycr2 Pycr3 Rimkla Rimklb Rimklbl1 Sds Shmt1 Shmt2 Slc25a44 Tat Tdh Tdo2 Uroc1
